GO term: amino acid binding
Species: Sus scrofa
Database: Gene Ontology annotations
Description: Binding to an amino acid, organic acids containing one or more amino substituents.
Identifier: GO:0016597
Parent terms: is a binding
Child terms with annotated genes: glycine binding (9); glutamate binding (3); arginine binding (3); L-leucine binding (5); serine binding (1); L-DOPA binding (2); L-tyrosine binding (2)
Aspect: molecular function
Evidence codes: IEA electronic annotation; ISS sequence or structural similarity

Genes annotated directly (1):
- CASR (calcium sensing receptor): enables, ISS

Genes annotated directly: enables, IEA (5):
AGXT SLC1A3 ASS1 CAD OTC

Further genes annotated to more specific terms (21):
- GLRA3 (glycine receptor alpha 3)
- SESN1 (sestrin 1)
- GRIN2B (glutamate ionotropic receptor NMDA type subunit 2B)
- A0A286ZZS9
- SESN2 (sestrin 2)
- GNMT (glycine N-methyltransferase)
- UBR2 (ubiquitin protein ligase E3 component n-recognin 2)
- GRIN3A (glutamate ionotropic receptor NMDA type subunit 3A)
- CASTOR1 (cytosolic arginine sensor for mTORC1 subunit 1)
- TM4SF5 (transmembrane 4 L six family member 5)
- UBR1 (ubiquitin protein ligase E3 component n-recognin 1)
- NOS2 (nitric oxide synthase 2)
- GCLC (glutamate-cysteine ligase catalytic subunit)
- GLRA2 (glycine receptor alpha 2)
- SESN3 (sestrin 3)
- SGSM2 (small G protein signaling modulator 2)
- THNSL2 (threonine synthase like 2)
- GRIN1 (glutamate ionotropic receptor NMDA type subunit 1)
- F1SG22
- GLRA1 (glycine receptor alpha 1)
- LOC100525376 (glycine receptor subunit alpha-4)
